endothelial cell
Danio rerio, Alliance of Genome Resources curated wild-type expression

Identifier: ZFA:0009065
Synonyms: endothelial cells
Parent terms: is a lining cell
Child terms with annotated genes: blood vessel endothelial cell (36); gut endothelial cell (3); corneal endothelial cell (2)
Aspect: zebrafish anatomy

Genes expressed here (64):
- ackr5 (atypical chemokine receptor 5): (Pharyngula:Prim-5, RNA in situ) PMID:18094332
- bloc1s2 (biogenesis of lysosomal organelles complex 1 subunit 2): (Pharyngula:Prim-5, RNA in situ) PMID:27719760
- cd93 (CD93 molecule): (Pharyngula:Prim-5, RNA in situ) PMID:28007601; (Pharyngula:Prim-25, RNA in situ) PMID:28007601
- cdh5 (cadherin 5): (Hatching:Long-pec, RNA in situ) PMID:34768802; (Segmentation:26+ somites, RNA in situ) PMID:27158029; 10 more
- clec14a (C-type lectin domain containing 14A): (Hatching:Long-pec, RNA in situ) PMID:28007601; (Segmentation:20-25 somites, RNA in situ) PMID:28007601
- coro1a (coronin 1A): (Pharyngula:Prim-15, RNA-seq) PMID:32832870
- csf1ra (colony stimulating factor 1 receptor, a): (Pharyngula:Prim-15, RNA-seq) PMID:32832870
- csf1rb (colony stimulating factor 1 receptor, b): (Pharyngula:Prim-15, RNA-seq) PMID:32832870
- csf3r (colony stimulating factor 3 receptor): (Pharyngula:Prim-15, RNA-seq) PMID:32832870
- cxcr3.2 (C-X-C motif chemokine receptor 3, tandem duplicate 2): (Pharyngula:Prim-15, RNA-seq) PMID:32832870
- dll4 (delta like canonical Notch ligand 4): (Segmentation:26+ somites, RNA in situ) PMID:27578780
- dre-mir-107 (microRNA 107): (Hatching:Long-pec, RNA in situ) PMID:22340502
- dre-mir-221 (microRNA 221): (Hatching:Long-pec, RNA in situ) PMID:22340502
- dre-mir-222 (microRNA 222): (Hatching:Long-pec, RNA in situ) PMID:22340502
- dyrk1aa (dual-specificity tyrosine-(Y)-phosphorylation regulated kinase 1A, a): (Hatching:Long-pec, RT-PCR) PMID:31043432
- dyrk1ab (dual-specificity tyrosine-(Y)-phosphorylation regulated kinase 1A, b): (Hatching:Long-pec, RT-PCR) PMID:31043432
- efnb2a (ephrin B2a): (Pharyngula:Prim-5, RNA in situ) PMID:25119047; (Pharyngula:Prim-5, RNA in situ) PMID:28007601
- eif3i (eukaryotic translation initiation factor 3, subunit I): (Pharyngula:Prim-5, RNA in situ) PMID:28193911
- elf1 (E74 like ETS transcription factor 1): (Pharyngula:Prim-5, RNA in situ) PMID:18832752; (Segmentation:5-9 somites, RNA in situ) PMID:18832752
- elf2b (E74 like ETS transcription factor 2b): (Segmentation:5-9 somites, RNA in situ) PMID:18832752; (Pharyngula:Prim-5, RNA in situ) PMID:18832752
- elk4 (ETS transcription factor ELK4): (Pharyngula:Prim-5, RNA in situ) PMID:18832752
- erg (ETS transcription factor ERG): (Pharyngula:Prim-5, RNA in situ) PMID:18832752
- ets1 (ETS proto-oncogene 1, transcription factor): (Pharyngula:Prim-5, RNA in situ) PMID:18832752; (Segmentation:1-4 somites, RNA in situ) PMID:18832752; 2 more
- ets2 (ETS proto-oncogene 2, transcription factor): (Segmentation:5-9 somites, RNA in situ) PMID:18832752; (Pharyngula:Prim-5, RNA in situ) PMID:18832752; 2 more
- etsrp (ETS1-related protein): (Pharyngula:Prim-5, RNA in situ) PMID:30208064; (Pharyngula:Prim-5, RNA in situ) PMID:28007601; 2 more
- fev (FEV transcription factor, ETS family member): (Pharyngula:Prim-5, RNA in situ) PMID:18832752
- fli1 (Fli-1 proto-oncogene, ETS transcription factor): (Larval:Protruding-mouth, RNA in situ) PMID:24346703; (Pharyngula:Prim-5, RNA in situ) PMID:18832752; 23 more
- fli1rs (Fli-1 proto-oncogene, ETS transcription factor-related sequence): (Pharyngula:Prim-5, RNA in situ) PMID:18832752
- flt1 (fms related receptor tyrosine kinase 1): (Pharyngula:Prim-5, RNA in situ) PMID:28619820
- flt4 (fms related receptor tyrosine kinase 4): (Pharyngula:Prim-15, immunohistochemistry) PMID:27621059; (Segmentation:26+ somites, RNA in situ) PMID:27578780; 2 more
- foxa3 (forkhead box A3): (Hatching:Pec-fin, RNA in situ) PMID:24469395
- gabpa (GA binding protein transcription factor subunit alpha): (Pharyngula:Prim-5, RNA in situ) PMID:18832752; (Segmentation:5-9 somites, RNA in situ) PMID:18832752
- gata2b (GATA binding protein 2b): (Pharyngula:Prim-15, RNA-seq) PMID:32832870
- gfi1aa (growth factor independent 1A transcription repressor a): (Pharyngula:Prim-5, RNA in situ) PMID:32275659
- gpr183a (G protein-coupled receptor 183a): (Pharyngula:Prim-15, RNA-seq) PMID:32832870
- has2 (hyaluronan synthase 2): (Segmentation:5-9 somites, RNA in situ) PMID:34768802
- hey2 (hes related family bHLH transcription factor with YRPW motif 2): (Pharyngula:Prim-5, RNA in situ) PMID:31064821
- irf8 (interferon regulatory factor 8): (Pharyngula:Prim-15, RNA-seq) PMID:32832870
- kdrl (kinase insert domain receptor like): (Segmentation:14-19 somites, RNA in situ) PMID:28359809; (Segmentation:14-19 somites, RNA in situ) PMID:24837431; 24 more
- klf6a (KLF transcription factor 6a): (Pharyngula:Prim-15, RNA in situ) PMID:28803829
- lcp1 (lymphocyte cytosolic protein 1 (L-plastin)): (Pharyngula:Prim-15, RNA-seq) PMID:32832870
- lmo2 (LIM domain only 2 (rhombotin-like 1)): (Pharyngula:Prim-5, RNA in situ) PMID:31064821
- mcamb (melanoma cell adhesion molecule b): (Pharyngula:Prim-5, RNA in situ) PMID:25656845; (Pharyngula:Prim-25, RNA in situ) PMID:25656845
- mfap4.1 (microfibril associated protein 4, tandem duplicate 1): (Pharyngula:Prim-15, RNA-seq) PMID:32832870
- mpeg1.1 (macrophage expressed 1, tandem duplicate 1): (Pharyngula:Prim-15, RNA-seq) PMID:32832870
- mpx (myeloid-specific peroxidase): (Pharyngula:Prim-15, RNA-seq) PMID:32832870
- myb (MYB proto-oncogene, transcription factor): (Pharyngula:Prim-15, RNA-seq) PMID:32832870
- ncor2 (nuclear receptor corepressor 2): (Pharyngula:Prim-25, RNA in situ) PMID:25006126
- notch1a (notch receptor 1a): (Pharyngula:Prim-5, RNA in situ) PMID:25230933; (Segmentation:20-25 somites, RNA in situ) PMID:25230933; 1 more
- notch1b (notch receptor 1b): (Pharyngula:Prim-5, RNA in situ) PMID:25230933; (Segmentation:20-25 somites, RNA in situ) PMID:25230933
- plk2b (polo-like kinase 2b (Drosophila)): (Pharyngula:Prim-5, RNA in situ) PMID:26004360; (Pharyngula:Prim-15, RNA in situ) PMID:26004360; 2 more
- podxl2 (podocalyxin-like 2): (Hatching:Long-pec, immunohistochemistry) PMID:29744287
- ptger3 (prostaglandin E receptor 3 (subtype EP3)): (Pharyngula:Prim-5, RNA in situ) PMID:28254818
- runx1 (RUNX family transcription factor 1): (Pharyngula:Prim-15, RNA in situ) PMID:23341543; (Segmentation:20-25 somites, RNA in situ) PMID:23341543; 5 more
- sox18 (SRY-box transcription factor 18): (Segmentation:5-9 somites, RNA in situ) PMID:18094332
- sox7 (SRY-box transcription factor 7): (Segmentation:5-9 somites, RNA in situ) PMID:18094332
- spi1a (Spi-1 proto-oncogene a): (Pharyngula:Prim-15, RNA-seq) PMID:32832870
- spi1b (Spi-1 proto-oncogene b): (Pharyngula:Prim-15, RNA-seq) PMID:32832870; (Segmentation:5-9 somites, RNA in situ) PMID:18832752; 2 more
- spi2 (Spi-2 proto-oncogene): (Pharyngula:Prim-5, RNA in situ) PMID:36178053
- tal1 (T-cell acute lymphocytic leukemia 1): (Segmentation:1-4 somites, RNA in situ) PMID:18832752; (Segmentation:20-25 somites, RNA in situ) PMID:23707897; 3 more
- tcima (transcriptional and immune response regulator a): (Pharyngula:Prim-25, RNA in situ) PMID:19684084
- tek (TEK tyrosine kinase, endothelial): (Hatching:Pec-fin, RNA in situ) PMID:17531218; (Segmentation:20-25 somites, RNA in situ) PMID:10545242
- tfec (transcription factor EC): (Pharyngula:Prim-5, RNA in situ) PMID:27402973
- tie1 (tyrosine kinase with immunoglobulin-like and EGF-like domains 1): (Pharyngula:Prim-5, RNA in situ) PMID:26512114

Further genes annotated to more specific terms (24):
- kdr (kinase insert domain receptor (a type III receptor tyrosine kinase))
- mb (myoglobin)
- plvapb (plasmalemma vesicle associated protein b)
- shha (sonic hedgehog signaling molecule a)
- hhex (hematopoietically expressed homeobox)
- dnajc9 (DnaJ heat shock protein family (Hsp40) member C9)
- aplnrb (apelin receptor b)
- krt1-19e (keratin, type 1, 19e)
- ptgs1 (prostaglandin-endoperoxide synthase 1)
- col4a1 (collagen, type IV, alpha 1)
- dab2 (DAB adaptor protein 2)
- ilk (integrin linked kinase)
- cxcr4a (C-X-C motif chemokine receptor 4a)
- fmnl3 (formin like 3)
- col18a1a (collagen type XVIII alpha 1 chain a)
- ldb2a (LIM domain binding 2a)
- ptprjb.1 (protein tyrosine phosphatase receptor type Jb, tandem duplicate 1)
- ptprja (protein tyrosine phosphatase receptor type Ja)
- cyp1a (cytochrome P450, family 1, subfamily A)
- foxc1b (forkhead box C1b)
- aplnra (apelin receptor a)
- plxnd1 (plexin D1)
- foxc1a (forkhead box C1a)
- yrk (Yes-related kinase)
